Disease: rectum cancer
Species: Xenopus laevis
Database: Alliance of Genome Resources disease annotations
Description: A colorectal cancer that is located in the rectum.
Identifier: DOID:1993
Synonyms: cancer of rectum; carcinoma of rectum; carcinoma of the rectum; malignant neoplasm of rectum; malignant rectal tumor; malignant rectum tumor
Parent terms: is a colorectal cancer
Child terms with annotated genes: Rectum Carcinoma (11)
Evidence codes: IEA electronic annotation

Associated genes (18):
- ccng2.L (cyclin G2 L homeolog): marker via orthology, IEA based on CCNG2 (Hsa)
- ccng2.S (cyclin G2 S homeolog): marker via orthology, IEA based on CCNG2 (Hsa)
- chd4.L (chromodomain helicase DNA binding protein 4 L homeolog): implicated via orthology, IEA based on CHD4 (Hsa)
- chd4.S (chromodomain helicase DNA binding protein 4 S homeolog): implicated via orthology, IEA based on CHD4 (Hsa)
- cxcr4.L (C-X-C motif chemokine receptor 4 L homeolog): marker via orthology, IEA based on CXCR4 (Hsa)
- cxcr4.S (C-X-C motif chemokine receptor 4 S homeolog): marker via orthology, IEA based on CXCR4 (Hsa)
- cyp24a1.L (cytochrome P450 family 24 subfamily A member 1 L homeolog): implicated via orthology, IEA based on CYP24A1 (Hsa)
- cyp24a1.S (cytochrome P450 family 24 subfamily A member 1 S homeolog): implicated via orthology, IEA based on CYP24A1 (Hsa)
- gpx3.L (glutathione peroxidase 3 L homeolog): implicated via orthology, IEA based on GPX3 (Hsa)
- gpx3.S (glutathione peroxidase 3 S homeolog): implicated via orthology, IEA based on GPX3 (Hsa)
- il6.L (interleukin 6 L homeolog): implicated via orthology, IEA based on IL6 (Hsa)
- il6.S (interleukin 6 S homeolog): implicated via orthology, IEA based on IL6 (Hsa)
- map3k1.L (mitogen-activated protein kinase kinase kinase 1 L homeolog): implicated via orthology, IEA based on MAP3K1 (Hsa)
- map3k1.S (mitogen-activated protein kinase kinase kinase 1 S homeolog): implicated via orthology, IEA based on MAP3K1 (Hsa)
- mapk14.S (mitogen-activated protein kinase 14 S homeolog): implicated via orthology, IEA based on MAPK14 (Hsa)
- mre11.L (MRE11 homolog, double strand break repair nuclease L homeolog): implicated via orthology, IEA based on MRE11 (Hsa)
- nbn.L (nibrin L homeolog): implicated via orthology, IEA based on NBN (Hsa)
- xrcc5.L (X-ray repair complementing defective repair in Chinese hamster cells 5 L homeolog): implicated via orthology, IEA based on XRCC5 (Hsa)

Further genes annotated to more specific terms (11):
eef2.2.S, eef2.L, eef2.S, kdm6a.L, kdm6a.S, slc7a5.L, slc7a5.S, stat3.L, stat4.L, stat6.L, stat6.S
